Hypoplasia of the Leydig cells
Homo sapiens, Human Phenotype Ontology gene annotations

Underdevelopment of the interstitial (Leydig) cells of the testis. These cells produce testosterone.

Identifier: HP:0010790
Parent terms: is a Abnormality of the Leydig cells

Genes with this phenotype in their diseases (1):
- ALMS1 (ALMS1 centrosome and basal body associated protein): Alström syndrome (ORPHA:64, occasional)
